PMC3245506__F4
Homo sapiens, Harmonizome dataset PFOCR Pathway Figure Associations 2024

Network of differentially expressed genes in HMGA1 transgenics at 12 months (nonparametric approach) (Pathway Figure Optical Character Recognition, )

Study: PMC3245506
Link: https://pfocr.wikipathways.org/figures/PMC3245506__F4.html
Set type: pathway
Association: protein-pathway associations extracted from figures in published literature
Measurement: association by literature curation

Genes (23):
- CD200 (CD200 molecule)
- CD5 (CD5 molecule)
- EBI3 (Epstein-Barr virus induced 3)
- GAD1 (glutamate decarboxylase 1)
- HLA-DOB (major histocompatibility complex, class II, DO beta)
- HMGA1 (high mobility group AT-hook 1)
- HMMR (hyaluronan mediated motility receptor)
- ICOSLG (inducible T cell costimulator ligand)
- IL10 (interleukin 10)
- IL18R1 (interleukin 18 receptor 1)
- ITGAL (integrin subunit alpha L)
- KPNA1 (karyopherin subunit alpha 1)
- KPNA3 (karyopherin subunit alpha 3)
- MB (myoglobin)
- PDE4B (phosphodiesterase 4B)
- RASGRP1 (RAS guanyl releasing protein 1)
- ST18 (ST18 C2H2C-type zinc finger transcription factor)
- ST8SIA1 (ST8 alpha-N-acetyl-neuraminide alpha-2,8-sialyltransferase 1)
- TFPI (tissue factor pathway inhibitor)
- TPX2 (TPX2 microtubule nucleation factor)
- TXNRD1 (thioredoxin reductase 1)
- UNC5CL (unc-5 family C-terminal like)
- YWHAQ (tyrosine 3-monooxygenase/tryptophan 5-monooxygenase activation protein theta)
